Organism: Homo sapiens
Source: MSigDB 2026.2.Hs, GO biological process

Members (20):
- AGFG2 (ArfGAP with FG repeats 2)
- EPC1 (enhancer of polycomb 1)
- PIWIL1 (piwi like RNA-mediated gene silencing 1)
- SYCP3 (synaptonemal complex protein 3)
- PRM1 (protamine 1)
- TSSK6 (testis specific serine kinase 6)
- CCER1 (coiled-coil glutamate rich protein 1)
- TNP1 (transition protein 1)
- RNF8 (ring finger protein 8)
- KAT5 (lysine acetyltransferase 5)
- H1-7 (H1.7 linker histone)
- PSME4 (proteasome activator subunit 4)
- AGFG1 (ArfGAP with FG repeats 1)
- BRDT (bromodomain testis associated)
- SRPK1 (SRSF protein kinase 1)
- CHD5 (chromodomain helicase DNA binding protein 5)
- SELENOF (selenoprotein F)
- PYGO1 (pygopus family PHD finger 1)
- H2BC1 (H2B clustered histone 1)
- TNP2 (transition protein 2)

Gene list: GOBP_SPERMATID_NUCLEUS_DIFFERENTIATION
spermatid nucleus differentiation
Exact source: GO:0007289
